InterPro Predicted Protein Domain Annotations
Organism: Homo sapiens
Source: Harmonizome
Protein domains predicted for gene products based on sequence similarity to known domain signatures

MAP2, MAP4, MAPT (Microtubule associated protein MAP2/MAP4/Tau)
BCL2L11 (Bcl-x interacting, BH3 domain)
PRR19 (Proline-rich protein 19)
SPATA6 (Spermatogenesis-associated protein 6)
CD47 (CD47 transmembrane)
GAL (Galanin message associated peptide (GMAP))
CTNNBIP1, LZIC (Beta-catenin-interacting ICAT)
CREBBP, EP300 (Nuclear receptor coactivator, CREB-bp-like, interlocking)
LOC100533997, MAGEA4 (Melanoma-associated antigen 4/5)
SLC4A1, SLC4A2, SLC4A3 (Anion exchange, conserved site)
TMCO1 (Uncharacterised conserved protein UCP023322, transmembrane eukaryotic)
UBA1, UBA6, UBA7 (Ubiquitin-activating enzyme, E1)
ALDH18A1 (Glutamate/acetylglutamate kinase)
FGF7 (Fibroblast growth factor 7)
CRYZ, RTN4IP1, VAT1, VAT1L, PTGR3 (Quinone oxidoreductase/zeta-crystallin, conserved site)
MTHFD1, MTHFD2, MTHFD2L (Tetrahydrofolate dehydrogenase/cyclohydrolase, conserved site)
PNMA3 (Paraneoplastic antigen Ma3)
ALPK1, ALPK2, ALPK3, LOC101930123, TRPM6, TRPM7 (MHCK/EF2 kinase)
RIOK1, RIOK3 (RIO kinase)
TGDS (dTDP-glucose 4,6-dehydratase)
NAPEPLD (N-acyl-phosphatidylethanolamine-hydrolysing phospholipase D)
KCNJ8 (Potassium channel, inwardly rectifying, Kir6.1)
PEX5, PEX5L (Peroxisomal targeting signal 1 receptor family)
KCNK3 (Potassium channel subfamily K member 3)
TMA7 (Translation machinery associated TMA7)
UTY (Histone demethylase UTY)
TRAF5 (TNF receptor-associated factor 5)
CD4 (T-cell surface antigen CD4)
CCDC87, PRC1 (Microtubule-associated protein, MAP65/Ase1/PRC1)
TEX11 (Meiosis specific protein SPO22)
